Organism: Danio rerio
Source: Gene Ontology annotations
Aspect: biological process
Evidence codes: IEA electronic annotation

Genes annotated directly (1):
- lta (lymphotoxin alpha (TNF superfamily, member 1)): involved in, IEA

Further genes annotated to more specific terms (14):
adam8b, asap1a, asap1b, c3a.1, csf1ra, dock8, gnb1a, il6r, ltb4r2a, plvapb, ripor2, stk39, vegfaa, zgc:153759

GO term: positive regulation of leukocyte migration
Any process that activates or increases the frequency, rate, or extent of leukocyte migration.
Identifier: GO:0002687
Synonyms: positive regulation of immune cell migration; positive regulation of leucocyte migration; up regulation of leukocyte migration; up-regulation of leukocyte migration; upregulation of leukocyte migration
Parent terms: is a positive regulation of immune system process; is a regulation of leukocyte migration; is a positive regulation of cell migration
Regulates: positively regulates leukocyte migration
Child terms with annotated genes: positive regulation of leukocyte chemotaxis (5); positive regulation of cellular extravasation (3); positive regulation of mononuclear cell migration (7); positive regulation of neutrophil migration (4)
